marginal zone lymphoma
Homo sapiens, Rat Genome Database disease ontology annotations

A B-cell lymphoma arising from the marginal zone of lymphoid tissues that is characterized by the presence of small to medium sized atypical lymphocytes.

Identifier: DOID:0050748
Synonyms: marginal zone B-cell lymphoma
Parent terms: is a B-cell lymphoma
Child terms with annotated genes: splenic marginal zone lymphoma (1); extranodal marginal zone lymphoma of mucosa-associated lymphoid tissue (4)
Evidence codes: EXP inferred from experiment; IAGP association of genotype and phenotype; IEA electronic annotation; ISO sequence orthology

Genes annotated directly (5):
- BCL10 (BCL10 immune signaling adaptor): EXP from CTD
- GFI1 (growth factor independent 1 transcriptional repressor): disease progression, ISO PMID:15231650
- HLA-DQA1 (major histocompatibility complex, class II, DQ alpha 1): IAGP PMID:16234023
- HLA-DQB1 (major histocompatibility complex, class II, DQ beta 1): IAGP PMID:16234023
- TP53 (tumor protein p53): IEA from GAD PMID:15118671

Further genes annotated to more specific terms (3):
BIRC3 CD79B CXCR4
